growth factor binding (GO:0019838)
Homo sapiens, miEAA, GO Annotations indirect mature

microRNAs (578):
hsa-let-7a-3p, hsa-let-7a-5p, hsa-let-7b-3p, hsa-let-7b-5p, hsa-let-7c-5p, hsa-let-7d-5p, hsa-let-7f-1-3p, hsa-let-7f-5p, hsa-let-7g-5p, hsa-miR-1-3p, hsa-miR-100-3p, hsa-miR-100-5p, hsa-miR-101-3p, hsa-miR-103a-2-5p, hsa-miR-103a-3p, hsa-miR-106a-5p, hsa-miR-106b-5p, hsa-miR-107, hsa-miR-10b-5p, hsa-miR-1182, hsa-miR-1183, hsa-miR-1185-5p, hsa-miR-1197, hsa-miR-1208, hsa-miR-122-5p,
hsa-miR-1227-5p, hsa-miR-1228-3p, hsa-miR-1236-3p, hsa-miR-124-3p, hsa-miR-1247-3p, hsa-miR-1252-3p, hsa-miR-1255a, hsa-miR-1255b-5p, hsa-miR-125a-5p, hsa-miR-125b-5p, hsa-miR-126-3p, hsa-miR-1262, hsa-miR-127-5p, hsa-miR-1276, hsa-miR-1277-5p, hsa-miR-128-1-5p, hsa-miR-128-2-5p, hsa-miR-128-3p, hsa-miR-1283, hsa-miR-1286, hsa-miR-129-1-3p, hsa-miR-129-2-3p, hsa-miR-1296-5p, hsa-miR-1301-3p, hsa-miR-1303,
hsa-miR-1304-5p, hsa-miR-130a-3p, hsa-miR-130b-3p, hsa-miR-132-3p, hsa-miR-1321, hsa-miR-133a-3p, hsa-miR-134-3p, hsa-miR-134-5p, hsa-miR-1343-3p, hsa-miR-135b-5p, hsa-miR-137-3p, hsa-miR-140-3p, hsa-miR-140-5p, hsa-miR-141-3p, hsa-miR-142-3p, hsa-miR-143-3p, hsa-miR-143-5p, hsa-miR-144-3p, hsa-miR-146a-3p, hsa-miR-146b-5p, hsa-miR-147a, hsa-miR-148a-3p, hsa-miR-150-5p, hsa-miR-152-3p, hsa-miR-153-3p,
hsa-miR-155-3p, hsa-miR-155-5p, hsa-miR-15a-5p, hsa-miR-15b-5p, hsa-miR-16-5p, hsa-miR-17-3p, hsa-miR-17-5p, hsa-miR-181a-5p, hsa-miR-181b-2-3p, hsa-miR-181b-3p, hsa-miR-181c-5p, hsa-miR-182-5p, hsa-miR-184, hsa-miR-186-5p, hsa-miR-190a-3p, hsa-miR-190a-5p, hsa-miR-190b-5p, hsa-miR-1915-3p, hsa-miR-192-5p, hsa-miR-193a-3p, hsa-miR-193a-5p, hsa-miR-193b-3p, hsa-miR-194-5p, hsa-miR-195-5p, hsa-miR-196a-5p,
hsa-miR-196b-5p, hsa-miR-197-3p, hsa-miR-199a-3p, hsa-miR-199a-5p, hsa-miR-199b-5p, hsa-miR-19a-3p, hsa-miR-19b-1-5p, hsa-miR-200a-3p, hsa-miR-200b-3p, hsa-miR-200c-3p, hsa-miR-202-5p, hsa-miR-203a-3p, hsa-miR-204-3p, hsa-miR-204-5p, hsa-miR-205-5p, hsa-miR-2054, hsa-miR-206, hsa-miR-20a-5p, hsa-miR-20b-3p, hsa-miR-20b-5p, hsa-miR-21-5p, hsa-miR-210-3p, hsa-miR-211-3p, hsa-miR-2110, hsa-miR-2113,
hsa-miR-2114-5p, hsa-miR-2116-5p, hsa-miR-212-3p, hsa-miR-215-5p, hsa-miR-216a-3p, hsa-miR-218-5p, hsa-miR-219a-2-3p, hsa-miR-219b-3p, hsa-miR-22-3p, hsa-miR-22-5p, hsa-miR-221-3p, hsa-miR-222-3p, hsa-miR-223-3p, hsa-miR-223-5p, hsa-miR-2355-3p, hsa-miR-2392, hsa-miR-23b-3p, hsa-miR-24-3p, hsa-miR-25-3p, hsa-miR-25-5p, hsa-miR-26a-1-3p, hsa-miR-26a-2-3p, hsa-miR-26a-5p, hsa-miR-26b-3p, hsa-miR-26b-5p,
hsa-miR-27a-3p, hsa-miR-27b-3p, hsa-miR-296-5p, hsa-miR-297, hsa-miR-29b-1-5p, hsa-miR-300, hsa-miR-301a-5p, hsa-miR-301b-5p, hsa-miR-302b-5p, hsa-miR-302c-3p, hsa-miR-302c-5p, hsa-miR-302d-5p, hsa-miR-302f, hsa-miR-30a-5p, hsa-miR-30b-5p, hsa-miR-30c-5p, hsa-miR-30d-5p, hsa-miR-30e-5p, hsa-miR-3116, hsa-miR-3118, hsa-miR-3120-3p, hsa-miR-3120-5p, hsa-miR-3121-3p, hsa-miR-3127-3p, hsa-miR-3127-5p,
hsa-miR-3130-3p, hsa-miR-3133, hsa-miR-3137, hsa-miR-3140-3p, hsa-miR-3150a-3p, hsa-miR-3153, hsa-miR-3156-5p, hsa-miR-3163, hsa-miR-3164, hsa-miR-3177-5p, hsa-miR-3187-3p, hsa-miR-3189-3p, hsa-miR-3192-5p, hsa-miR-32-5p, hsa-miR-320a-3p, hsa-miR-323a-3p, hsa-miR-323b-3p, hsa-miR-323b-5p, hsa-miR-326, hsa-miR-328-5p, hsa-miR-329-3p, hsa-miR-329-5p, hsa-miR-331-3p, hsa-miR-331-5p, hsa-miR-335-5p,
hsa-miR-338-3p, hsa-miR-338-5p, hsa-miR-33a-3p, hsa-miR-33b-3p, hsa-miR-340-5p, hsa-miR-342-3p, hsa-miR-34a-5p, hsa-miR-3529-5p, hsa-miR-3605-5p, hsa-miR-3609, hsa-miR-361-3p, hsa-miR-3614-3p, hsa-miR-362-3p, hsa-miR-3622b-5p, hsa-miR-363-3p, hsa-miR-3658, hsa-miR-3660, hsa-miR-3667-3p, hsa-miR-367-3p, hsa-miR-3675-5p, hsa-miR-3679-3p, hsa-miR-3679-5p, hsa-miR-3680-3p, hsa-miR-3681-3p, hsa-miR-3682-5p,
hsa-miR-3685, hsa-miR-369-3p, hsa-miR-3692-3p, hsa-miR-371a-3p, hsa-miR-371a-5p, hsa-miR-371b-3p, hsa-miR-371b-5p, hsa-miR-372-5p, hsa-miR-373-5p, hsa-miR-374a-5p, hsa-miR-374b-5p, hsa-miR-374c-5p, hsa-miR-375-3p, hsa-miR-376a-3p, hsa-miR-376a-5p, hsa-miR-376b-3p, hsa-miR-376c-3p, hsa-miR-377-5p, hsa-miR-379-5p, hsa-miR-381-3p, hsa-miR-384, hsa-miR-3908, hsa-miR-3921, hsa-miR-3924, hsa-miR-3927-3p,
hsa-miR-3927-5p, hsa-miR-3928-3p, hsa-miR-3941, hsa-miR-3942-5p, hsa-miR-412-3p, hsa-miR-4252, hsa-miR-4253, hsa-miR-4263, hsa-miR-4266, hsa-miR-4270, hsa-miR-4271, hsa-miR-4272, hsa-miR-4273, hsa-miR-4282, hsa-miR-4284, hsa-miR-4292, hsa-miR-4304, hsa-miR-4305, hsa-miR-4310, hsa-miR-4311, hsa-miR-4315, hsa-miR-4326, hsa-miR-4328, hsa-miR-4420, hsa-miR-4427,
hsa-miR-4435, hsa-miR-4436a, hsa-miR-4441, hsa-miR-4445-3p, hsa-miR-4446-5p, hsa-miR-4451, hsa-miR-4464, hsa-miR-4473, hsa-miR-4479, hsa-miR-448, hsa-miR-4480, hsa-miR-4490, hsa-miR-449b-3p, hsa-miR-4501, hsa-miR-4504, hsa-miR-4506, hsa-miR-4509, hsa-miR-450a-2-3p, hsa-miR-451b, hsa-miR-4524b-3p, hsa-miR-4526, hsa-miR-455-3p, hsa-miR-4635, hsa-miR-4639-3p, hsa-miR-4643,
hsa-miR-4646-5p, hsa-miR-4650-3p, hsa-miR-4653-5p, hsa-miR-4659a-3p, hsa-miR-4659b-3p, hsa-miR-466, hsa-miR-4661-5p, hsa-miR-4666a-3p, hsa-miR-4668-5p, hsa-miR-4671-3p, hsa-miR-4677-5p, hsa-miR-4678, hsa-miR-4680-3p, hsa-miR-4695-5p, hsa-miR-4698, hsa-miR-4699-3p, hsa-miR-4701-3p, hsa-miR-4701-5p, hsa-miR-4703-5p, hsa-miR-4709-3p, hsa-miR-4712-3p, hsa-miR-4712-5p, hsa-miR-4720-3p, hsa-miR-4724-5p, hsa-miR-4725-3p,
hsa-miR-4725-5p, hsa-miR-4726-3p, hsa-miR-4729, hsa-miR-4732-5p, hsa-miR-4739, hsa-miR-4744, hsa-miR-4748, hsa-miR-4756-5p, hsa-miR-4760-3p, hsa-miR-4761-5p, hsa-miR-4766-3p, hsa-miR-4774-5p, hsa-miR-4778-5p, hsa-miR-4779, hsa-miR-4780, hsa-miR-4782-5p, hsa-miR-4785, hsa-miR-4786-3p, hsa-miR-4789-3p, hsa-miR-4789-5p, hsa-miR-4790-3p, hsa-miR-4790-5p, hsa-miR-4796-3p, hsa-miR-4799-5p, hsa-miR-4804-3p,
hsa-miR-4804-5p, hsa-miR-483-3p, hsa-miR-484, hsa-miR-486-3p, hsa-miR-486-5p, hsa-miR-488-5p, hsa-miR-490-3p, hsa-miR-493-3p, hsa-miR-498-5p, hsa-miR-499a-3p, hsa-miR-5000-3p, hsa-miR-5003-3p, hsa-miR-5011-5p, hsa-miR-504-5p, hsa-miR-5047, hsa-miR-5087, hsa-miR-511-3p, hsa-miR-512-3p, hsa-miR-513a-5p, hsa-miR-515-3p, hsa-miR-516b-5p, hsa-miR-517-5p, hsa-miR-5187-3p, hsa-miR-5187-5p, hsa-miR-5189-3p,
hsa-miR-518a-3p, hsa-miR-518b, hsa-miR-518c-3p, hsa-miR-518d-3p, hsa-miR-518f-3p, hsa-miR-519d-3p, hsa-miR-519e-3p, hsa-miR-520d-3p, hsa-miR-520f-3p, hsa-miR-526b-3p, hsa-miR-526b-5p, hsa-miR-541-3p, hsa-miR-541-5p, hsa-miR-545-5p, hsa-miR-548a-3p, hsa-miR-548a-5p, hsa-miR-548aa, hsa-miR-548ab, hsa-miR-548ad-5p, hsa-miR-548ae-5p, hsa-miR-548ah-5p, hsa-miR-548ak, hsa-miR-548al, hsa-miR-548am-5p, hsa-miR-548ap-3p,
hsa-miR-548ap-5p, hsa-miR-548aq-5p, hsa-miR-548ar-3p, hsa-miR-548ar-5p, hsa-miR-548as-3p, hsa-miR-548as-5p, hsa-miR-548at-3p, hsa-miR-548au-5p, hsa-miR-548av-5p, hsa-miR-548ay-3p, hsa-miR-548ay-5p, hsa-miR-548az-3p, hsa-miR-548b-5p, hsa-miR-548bb-5p, hsa-miR-548c-5p, hsa-miR-548d-3p, hsa-miR-548d-5p, hsa-miR-548e-3p, hsa-miR-548e-5p, hsa-miR-548f-3p, hsa-miR-548h-5p, hsa-miR-548i, hsa-miR-548j-5p, hsa-miR-548k, hsa-miR-548l,
hsa-miR-548o-5p, hsa-miR-548p, hsa-miR-548s, hsa-miR-548t-3p, hsa-miR-548w, hsa-miR-548y, hsa-miR-549a-3p, hsa-miR-552-3p, hsa-miR-5571-5p, hsa-miR-5582-3p, hsa-miR-5587-3p, hsa-miR-5588-3p, hsa-miR-5589-3p, hsa-miR-559, hsa-miR-567, hsa-miR-5684, hsa-miR-5689, hsa-miR-5690, hsa-miR-5692b, hsa-miR-5692c, hsa-miR-5697, hsa-miR-5701, hsa-miR-5706, hsa-miR-574-5p, hsa-miR-576-5p,
hsa-miR-577, hsa-miR-582-5p, hsa-miR-583, hsa-miR-588, hsa-miR-590-3p, hsa-miR-592, hsa-miR-593-3p, hsa-miR-597-5p, hsa-miR-603, hsa-miR-605-3p, hsa-miR-6072, hsa-miR-6073, hsa-miR-6074, hsa-miR-6083, hsa-miR-6086, hsa-miR-6126, hsa-miR-6134, hsa-miR-615-3p, hsa-miR-616-5p, hsa-miR-6499-3p, hsa-miR-6501-3p, hsa-miR-6507-3p, hsa-miR-6507-5p, hsa-miR-6509-5p, hsa-miR-6516-5p,
hsa-miR-653-3p, hsa-miR-655-3p, hsa-miR-658, hsa-miR-670-3p, hsa-miR-6721-5p, hsa-miR-6730-3p, hsa-miR-6733-5p, hsa-miR-6734-3p, hsa-miR-6736-5p, hsa-miR-6739-3p, hsa-miR-6739-5p, hsa-miR-6742-3p, hsa-miR-6749-3p, hsa-miR-6751-5p, hsa-miR-6752-5p, hsa-miR-6754-5p, hsa-miR-6756-3p, hsa-miR-6757-5p, hsa-miR-676-3p, hsa-miR-676-5p, hsa-miR-6760-3p, hsa-miR-6762-5p, hsa-miR-6763-5p, hsa-miR-6764-5p, hsa-miR-6780a-3p,
hsa-miR-6780b-5p, hsa-miR-6783-3p, hsa-miR-6783-5p, hsa-miR-6791-5p, hsa-miR-6794-3p, hsa-miR-6795-3p, hsa-miR-6795-5p, hsa-miR-6800-5p, hsa-miR-6801-3p, hsa-miR-6802-5p, hsa-miR-6803-5p, hsa-miR-6807-5p, hsa-miR-6809-5p, hsa-miR-6810-3p, hsa-miR-6810-5p, hsa-miR-6820-3p, hsa-miR-6826-3p, hsa-miR-6831-5p, hsa-miR-6832-5p, hsa-miR-6835-5p, hsa-miR-6837-3p, hsa-miR-6840-3p, hsa-miR-6842-5p, hsa-miR-6844, hsa-miR-6845-5p,
hsa-miR-6852-5p, hsa-miR-6857-5p, hsa-miR-6862-5p, hsa-miR-6864-5p, hsa-miR-6867-5p, hsa-miR-6868-3p, hsa-miR-6872-3p, hsa-miR-6875-3p, hsa-miR-6877-5p, hsa-miR-6881-3p, hsa-miR-6885-5p, hsa-miR-6887-3p, hsa-miR-6887-5p, hsa-miR-6888-3p, hsa-miR-6891-3p, hsa-miR-7-1-3p, hsa-miR-7-2-3p, hsa-miR-7-5p, hsa-miR-7106-5p, hsa-miR-7109-3p, hsa-miR-7109-5p, hsa-miR-7110-5p, hsa-miR-7113-5p, hsa-miR-7114-5p, hsa-miR-7156-3p,
hsa-miR-7156-5p, hsa-miR-7157-5p, hsa-miR-765, hsa-miR-766-5p, hsa-miR-767-5p, hsa-miR-770-5p, hsa-miR-7843-3p, hsa-miR-7845-5p, hsa-miR-7852-3p, hsa-miR-7854-3p, hsa-miR-7977, hsa-miR-8054, hsa-miR-8060, hsa-miR-8063, hsa-miR-8083, hsa-miR-8485, hsa-miR-888-3p, hsa-miR-892a, hsa-miR-9-5p, hsa-miR-92a-3p, hsa-miR-92b-3p, hsa-miR-93-5p, hsa-miR-935, hsa-miR-939-3p, hsa-miR-940,
hsa-miR-944, hsa-miR-98-3p, hsa-miR-98-5p
